Organism: Homo sapiens
Source: singleCellBase
Tissue: Liver

Markers, PMID 32479746 (1):
MZB1

Markers, PMID 33357445 (2):
- MZB1 (marginal zone B and B1 cell specific protein)
- IGLL1 (immunoglobulin lambda like polypeptide 1)

Cell type: Plasma cells, Liver
Papers: Host-Viral Infection Maps Reveal Signatures of Severe COVID-19 Patients | Single-cell landscape of the ecosystem in early-relapse hepatocellular carcinoma
